Organism: Homo sapiens
Source: miEAA, GO Annotations indirect mature

microRNAs (47):
- hsa-let-7b-5p
- hsa-let-7e-5p
- hsa-miR-10a-3p
- hsa-miR-122-3p
- hsa-miR-1247-3p
- hsa-miR-1304-3p
- hsa-miR-1306-5p
- hsa-miR-1307-3p
- hsa-miR-130b-5p
- hsa-miR-192-5p
- hsa-miR-1976
- hsa-miR-200b-3p
- hsa-miR-211-3p
- hsa-miR-30a-5p
- hsa-miR-3127-5p
- hsa-miR-340-3p
- hsa-miR-4270
- hsa-miR-4279
- hsa-miR-4284
- hsa-miR-4441
- hsa-miR-4638-5p
- hsa-miR-4685-5p
- hsa-miR-4698
- hsa-miR-4722-3p
- hsa-miR-4740-3p
- hsa-miR-4753-3p
- hsa-miR-4772-3p
- hsa-miR-6727-3p
- hsa-miR-6731-5p
- hsa-miR-6741-3p
- hsa-miR-6747-3p
- hsa-miR-6754-5p
- hsa-miR-6760-5p
- hsa-miR-6778-3p
- hsa-miR-6817-3p
- hsa-miR-6823-5p
- hsa-miR-6827-3p
- hsa-miR-6837-5p
- hsa-miR-6873-3p
- hsa-miR-6890-3p
- hsa-miR-7110-3p
- hsa-miR-7113-5p
- hsa-miR-759
- hsa-miR-769-5p
- hsa-miR-8063
- hsa-miR-8085
- hsa-miR-892c-5p

microRNA set: glutamyl-tRNA(Gln) amidotransferase complex (GO:0030956)
